Gene set: RPL8A
Species: Saccharomyces cerevisiae
Database: YeastEnrichr library PPI Hubs BioGRID 2018
Set type: interaction partners of the named gene

Genes (89):
- ARB1 (ATP-binding cassette family ATPase ARB1)
- ARX1 (putative hydrolase)
- BFR1 (Bfr1p)
- BMS1 (GTPase BMS1)
- BRX1 (ribosome biogenesis protein BRX1)
- BUD20 (Bud20p)
- CFT2 (cleavage polyadenylation factor subunit CFT2)
- CPR6 (peptidylprolyl isomerase CPR6)
- CRM1 (exportin CRM1)
- DBP8 (ATP-dependent RNA helicase DBP8)
- DHH1 (DExD/H-box ATP-dependent RNA helicase DHH1)
- DSN1 (MIND complex subunit DSN1)
- EBP2 (Ebp2p)
- ECM29 (Ecm29p)
- EFG1 (Efg1p)
- ESA1 (NuA4 histone acetyltransferase complex catalytic subunit ESA1)
- FIN1 (Fin1p)
- FUN12 (translation initiation factor eIF5B)
- GIS2 (mRNA-binding translational activator GIS2)
- GLC7 (type 1 serine/threonine-protein phosphatase catalytic subunit GLC7)
- HCA4 (RNA-dependent ATPase HCA4)
- HSP82 (Hsp90 family chaperone HSP82)
- HYP2 (translation elongation factor eIF-5A)
- KAP123 (karyopherin KAP123)
- KRR1 (ribosome biosynthesis protein KRR1)
- LAS1 (rRNA-processing protein LAS1)
- LOC1 (Loc1p)
- LSG1 (ribosome biogenesis GTPase LSG1)
- MRT4 (ribosome assembly factor MRT4)
- NMD3 (ribosome-binding protein NMD3)
- NOC2 (mRNA-binding ribosome synthesis protein NOC2)
- NOC4 (ribosome biosynthesis protein NOC4)
- NOG2 (putative GTPase NOG2)
- NOP15 (rRNA-binding ribosome biosynthesis protein NOP15)
- NOP7 (mRNA-binding ribosome synthesis protein NOP7)
- NSA1 (ribosome biosynthesis protein NSA1)
- NUG1 (RNA-binding GTPase NUG1)
- PAP1 (polynucleotide adenylyltransferase PAP1)
- PMP1 (proteolipid ATPase)
- PUF3 (mRNA-binding protein PUF3)
- PUF6 (Puf6p)
- RAI1 (decapping nuclease)
- REI1 (Rei1p)
- RIX1 (Rix1p)
- RKR1 (ubiquitin-protein ligase RKR1)
- RLP24 (ATPase-activating ribosome biosynthesis protein)
- RLP7 (Rlp7p)
- RPB3 (DNA-directed RNA polymerase II core subunit RPB3)
- RPF2 (rRNA-binding ribosome biosynthesis protein RPF2)
- RPL10 (60S ribosomal protein uL16 RPL10)
- RPN1 (proteasome regulatory particle base subunit RPN1)
- RPN10 (proteasome regulatory particle base subunit RPN10)
- RPN11 (proteasome regulatory particle lid subunit RPN11)
- RPT5 (proteasome regulatory particle base subunit RPT5)
- RQC1 (Rqc1p)
- RRP15 (rRNA-processing protein RRP15)
- RRP17 (rRNA-processing protein RRP17)
- RSP5 (NEDD4 family E3 ubiquitin-protein ligase)
- SAM50 (SAM complex subunit SAM50)
- SBA1 (Hsp90 cochaperone SBA1)
- SCH9 (serine/threonine protein kinase SCH9)
- SHR3 (Shr3p)
- SLF1 (Slf1p)
- SNF1 (AMP-activated serine/threonine-protein kinase catalytic subunit SNF1)
- SNL1 (Snl1p)
- SRB6 (Srb6p)
- SRO9 (Sro9p)
- SSB1 (Hsp70 family ATPase SSB1)
- SSB2 (Hsp70 family ATPase SSB2)
- SSF1 (rRNA-binding ribosome biosynthesis protein)
- SSK2 (mitogen-activated protein kinase kinase kinase SSK2)
- SSM4 (E3 ubiquitin-protein ligase SSM4)
- SSZ1 (ribosome-associated complex protein SSZ1)
- TIF6 (translation initiation factor 6)
- TMA108 (Tma108p)
- TOM1 (E3 ubiquitin-protein ligase TOM1)
- TPK1 (cAMP-dependent protein kinase catalytic subunit TPK1)
- TRM112 (RNA methylation protein TRM112)
- UBC
- UBP13 (ubiquitin-specific protease UBP13)
- UBP3 (mRNA-binding ubiquitin-specific protease UBP3)
- ULP2 (SUMO protease ULP2)
- URB2 (ribosome biogenesis protein URB2)
- USA1 (Usa1p)
- VID24 (glucose-induced degradation complex subunit VID24)
- VIP1 (inositol polyphosphate kinase VIP1)
- YTM1 (Ytm1p)
- YVH1 (tyrosine protein phosphatase YVH1)
- ZUO1 (zuotin)
